Organism: Drosophila melanogaster
Source: FlyEnrichr library GO Biological Process GeneRIF Predicted zscore
Set type: genes predicted for the term from their co-expression with genes already linked to it

Genes (65):
Ada2a AGO1 alpha-Spec bchs beta-Spec Bruce bun CadN Cadps Cirl crb Dab Dad Dhc64C DIP2 dlg1 Dys EcR Eip75B elav esn ewg Fak futsch Hcs
htt Itpr Kdm2 Khc-73 kug Lar Lrrk Nf1 Nrx-IV pan par-1 Pcf11 Pkn PlexB psq Ptp10D Ptp4E pyd Rbcn-3A rg rhea RhoGEF2 robo1 rut scrib
sd Sema1a Sema2b shot Sik2 Sik3 Sos spen stan tara tay Tnks trio unc-13 wit

Set: response to axon injury (GO:0048678)
